Relations of Homo sapiens EPS15L1 in curated interaction databases, through Pathway Commons

EPS15L1 interacts with ABL1 (IntAct) [PMID 37219487]; AGFG1 (HPRD) [PMID 10613896]; AGFG2 (HPRD) [PMID 9303539]; AHCY (IntAct) [PMID 28877994]; ANK3 (IntAct/BioGRID) [PMID 27173435]; AP1B1 (BioGRID) [PMID 33961781]; AP2A1 (BioGRID) [PMID 33961781]; AP2A2 (BioGRID) [PMID 33961781]; AP2B1 (BioGRID) [PMID 33961781, 34079125, 35271311]; AP2M1 (IntAct/BioGRID) [PMID 24189400, 26186194, 28514442, 33961781]; AP2S1 (IntAct/BioGRID) [PMID 28514442, 33961781, 35271311]; APBB1 (IntAct) [PMID 24284412]; APEX1 (BioGRID) [PMID 28986522]; ATG16L1 (BioGRID) [PMID 30196744]; ATG9A (BioGRID) [PMID 34369648]; AURKA (IntAct/BioGRID) [PMID 28514442]; AXL (BioGRID) [PMID 35022314]; BFSP1 (BioGRID) [PMID 33961781]; BIRC6 (BioGRID) [PMID 22863883]; BTBD8 (IntAct/BioGRID) [PMID 26496610]; CAVIN3 (IntAct) [PMID 19262564]; CBL (BioGRID) [PMID 36470425]; CDH1 (BioGRID) [PMID 25468996]; CDK11A (IntAct/BioGRID) [PMID 27173435]; CDR2 (IntAct/BioGRID) [PMID 28514442, 33961781].
EPS15L1 interacts with CEP63 (BioGRID) [PMID 33961781]; CFTR (IntAct) [PMID 36012204]; CLTA (BioGRID) [PMID 34079125]; CREB3 (IntAct) [PMID 31515488]; CROCC (BioGRID) [PMID 33961781]; CTTN (IntAct) [PMID 28877994]; CYLD (BioGRID) [PMID 31762063]; DCAF15 (BioGRID) [PMID 31452512]; DCAF7 (IntAct/BioGRID) [PMID 27173435]; DEGS1 (BioGRID) [PMID 35271311]; DVL2 (BioGRID) [PMID 31340145, 36398662]; DYNC1LI2 (BioGRID) [PMID 28718761]; EPN1 (BioGRID/HPRD) [PMID 9723620]; EPS15 (BioGRID) [PMID 33961781, 35271311]; ESR2 (IntAct/BioGRID) [PMID 21182203, 29509190]; FAM131B (BioGRID) [PMID 28514442, 33961781]; FCHO1 (IntAct/BioGRID) [PMID 27237791, 28514442]; FCHO2 (BioGRID) [PMID 27237791, 33961781]; GAPVD1 (IntAct/BioGRID) [PMID 27173435]; GAREM1 (BioGRID) [PMID 33961781]; GBF1 (BioGRID) [PMID 22863883, 31519766]; GNG5 (IntAct/BioGRID) [PMID 25416956]; GRB2 (IntAct/BioGRID) [PMID 21706016]; GTF3C4 (IntAct/BioGRID) [PMID 27173435]; HLA-DRB5 (BioGRID) [PMID 33961781].
EPS15L1 interacts with HNRNPH3 (BioGRID) [PMID 35831314]; HNRNPL (BioGRID) [PMID 28611215]; HSF1 (IntAct/BioGRID) [PMID 27173435]; HSPA5 (IntAct/BioGRID) [PMID 30021884]; HSPA8 (BioGRID) [PMID 32687490]; HYOU1 (IntAct/BioGRID) [PMID 30021884]; IFITM3 (BioGRID) [PMID 34709727]; INSYN1 (BioGRID) [PMID 33961781]; IQGAP3 (IntAct/BioGRID) [PMID 30021884]; ITSN1 (IntAct/BioGRID) [PMID 22558309, 26344197, 32203420, 33961781, 35271311, 35914814]; ITSN2 (BioGRID) [PMID 20697350, 22558309, 26344197, 32203420, 33961781, 35271311]; IVNS1ABP (IntAct/BioGRID) [PMID 27173435]; KIF14 (BioGRID) [PMID 31586073]; KIFC1 (BioGRID) [PMID 33961781]; LRRC7 (BioGRID) [PMID 32296183]; LSR (IntAct/BioGRID) [PMID 28514442, 33961781]; LUC7L2 (BioGRID) [PMID 34907164]; LURAP1L (BioGRID) [PMID 33961781]; MCM2 (IntAct/BioGRID) [PMID 27173435]; MCM4 (IntAct/BioGRID) [PMID 27173435]; MCM6 (IntAct/BioGRID) [PMID 27173435]; MED4 (IntAct/BioGRID) [PMID 25281560]; MIB1 (BioGRID) [PMID 31462741]; MOV10 (BioGRID) [PMID 22658674]; MYO6 (IntAct/BioGRID) [PMID 29467281].
EPS15L1 interacts with NAA40 (BioGRID) [PMID 33916271]; NAPA (IntAct) [PMID 28877994]; NAPG (IntAct) [PMID 28877994]; NCAPG (BioGRID) [PMID 22863883]; NCKIPSD (IntAct/BioGRID) [PMID 28514442, 33961781]; NDC80 (IntAct/BioGRID) [PMID 32296183, 33961781]; NECAP2 (BioGRID) [PMID 35271311]; NTRK1 (BioGRID) [PMID 25921289]; NUMB (IntAct) [PMID 23211419]; NXF1 (BioGRID) [PMID 22658674]; PDZD8 (BioGRID) [PMID 35271311]; PHGDH (IntAct) [PMID 28877994]; PHLPP1 (BioGRID) [PMID 33397691]; PITRM1 (HPRD) [PMID 11381094]; PLEKHA4 (BioGRID) [PMID 31091453]; PLEKHA7 (IntAct) [PMID 28877994]; PLK1 (IntAct/BioGRID) [PMID 26496610, 27173435]; PML (BioGRID) [PMID 34795231]; PRNP (IntAct/BioGRID) [PMID 29791485, 36543142]; PRPF4 (BioGRID) [PMID 22863883]; RAB11A (BioGRID) [PMID 37232246]; RIN3 (IntAct/BioGRID) [PMID 32552912]; RNF40 (BioGRID) [PMID 33961781]; RNMT (BioGRID) [PMID 35831314]; RNPS1 (BioGRID) [PMID 33961781].
EPS15L1 interacts with RPN1 (IntAct) [PMID 28877994]; RPRD1B (IntAct) [PMID 28877994]; RPSA (IntAct) [PMID 28877994]; RRBP1 (IntAct) [PMID 28877994]; RSPRY1 (IntAct) [PMID 28877994]; RUNDC3A (IntAct/BioGRID) [PMID 28514442, 33961781]; SAFB (IntAct) [PMID 28877994]; SBNO1 (IntAct/BioGRID) [PMID 27173435]; SDC4 (IntAct) [PMID 28877994]; SEC13 (IntAct) [PMID 28877994]; SEC23A (IntAct) [PMID 28877994]; SEC23B (IntAct) [PMID 28877994]; SEC24A (BioGRID) [PMID 35831314]; SEC24C (IntAct) [PMID 28877994]; SEH1L (IntAct) [PMID 28877994]; SEMA7A (IntAct) [PMID 28877994]; SEPHS1 (IntAct) [PMID 28877994]; SEPTIN2 (IntAct) [PMID 28877994]; SEPTIN7 (IntAct) [PMID 28877994]; SERPINH1 (IntAct) [PMID 28877994]; SET (IntAct) [PMID 28877994]; SETD1A (IntAct) [PMID 28877994]; SF1 (IntAct) [PMID 28877994]; SFPQ (IntAct) [PMID 28877994]; SGF29 (IntAct) [PMID 28877994].
EPS15L1 interacts with SGIP1 (BioGRID) [PMID 27237791, 33961781]; SGTA (IntAct) [PMID 28877994]; SH3GL1 (IntAct) [PMID 28877994]; SH3KBP1 (IntAct) [PMID 28877994]; SHKBP1 (IntAct) [PMID 28877994]; SIM2 (IntAct) [PMID 35914814]; SIPA1L3 (IntAct) [PMID 28877994]; SLBP (IntAct) [PMID 28877994]; SMC1A (IntAct/BioGRID) [PMID 27173435]; SMC3 (IntAct/BioGRID) [PMID 27173435]; SMN1 (IntAct) [PMID 28877994]; SMN2 (IntAct) [PMID 28877994]; SMTN (IntAct) [PMID 28877994]; SNRNP70 (IntAct) [PMID 28877994]; SNW1 (IntAct) [PMID 28877994]; SNX9 (IntAct) [PMID 28877994]; SORBS1 (IntAct) [PMID 28877994]; SORBS2 (IntAct) [PMID 28877994]; SOS1 (BioGRID) [PMID 32203420]; SOX4 (IntAct/BioGRID) [PMID 27173435]; SPAG9 (IntAct/BioGRID) [PMID 27173435]; SPC25 (IntAct/BioGRID) [PMID 26186194, 28514442, 33961781]; SPINT1 (IntAct) [PMID 28877994]; SPTAN1 (IntAct) [PMID 28877994]; SPTBN1 (IntAct) [PMID 28877994].
EPS15L1 interacts with SQSTM1 (IntAct) [PMID 28877994]; SRC (IntAct) [PMID 28877994]; SRRM2 (IntAct) [PMID 28877994]; SRRT (IntAct) [PMID 28877994]; SSR1 (IntAct) [PMID 28877994]; STOML2 (IntAct) [PMID 28877994]; STON2 (IntAct/BioGRID) [PMID 11381094, 18200045, 28877994, 33961781]; STX6 (BioGRID) [PMID 34079125]; SYCE1 (BioGRID) [PMID 33961781]; TGOLN2 (IntAct/BioGRID) [PMID 29568061]; TIPARP (BioGRID) [PMID 35439318]; TOP3B (BioGRID) [PMID 35748872]; TP53BP2 (BioGRID) [PMID 33961781]; TRAPPC2 (IntAct/BioGRID) [PMID 25416956, 32296183]; TRAPPC2B (BioGRID) [PMID 25416956, 32296183]; TRIM23 (BioGRID) [PMID 35844135]; TRIM25 (BioGRID) [PMID 29117863]; TRIM67 (BioGRID) [PMID 36215168]; TXNIP (BioGRID) [PMID 27437069]; UBC (BioGRID) [PMID 28190767]; UBQLN1 (BioGRID) [PMID 16159959]; UBQLN2 (BioGRID) [PMID 33277362]; USP15 (IntAct/BioGRID) [PMID 27173435]; VCAM1 (IntAct) [PMID 22623428]; VIRMA (BioGRID) [PMID 29507755].
EPS15L1 interacts with XPO1 (BioGRID) [PMID 26673895]; ZCCHC10 (BioGRID) [PMID 33961781]; ZNF365 (BioGRID) [PMID 33961781]; ZRANB1 (BioGRID) [PMID 35944360]; ZZEF1 (BioGRID) [PMID 22863883].